Organism: Mus musculus
Source: miEAA, miRPathDB GO Biological process mature

microRNAs (1):
mmu-miR-33-5p

microRNA set: regulation of JNK cascade
